GO term: prenyltransferase activity
Species: Candida parapsilosis CDC317
Database: Gene Ontology annotations
Description: Catalysis of the transfer of a prenyl group from one compound (donor) to another (acceptor).
Identifier: GO:0004659
Parent terms: is a transferase activity, transferring alkyl or aryl (other than methyl) groups
Child terms with annotated genes: protein prenyltransferase activity (5); protoheme IX farnesyltransferase activity (1); prenyl diphosphate synthase activity (3)
Aspect: molecular function
Evidence codes: IEA electronic annotation

Genes annotated directly (1):
- CPAR2_200190 (4-hydroxybenzoate octaprenyltransferase): enables, IEA

Further genes annotated to more specific terms (9):
- RAM1 (protein farnesyltransferase)
- CDC43 (protein geranylgeranyltransferase type I subunit)
- BET4 (Rab geranylgeranyltransferase)
- ERG9 (bifunctional farnesyl-diphosphate farnesyltransferase/squalene synthase)
- RAM2 (bifunctional protein farnesyltransferase/protein geranylgeranyltransferase)
- ERG20 (bifunctional (2E,6E)-farnesyl diphosphate synthase/dimethylallyltranstransferase)
- BET2 (Rab geranylgeranyltransferase)
- CPAR2_803770 (trans-hexaprenyltranstransferase)
- CPAR2_101570 (protoheme IX farnesyltransferase)
